Organism: Drosophila melanogaster
Source: Gene Ontology annotations
Aspect: biological process
Evidence codes: IEA electronic annotation; IGI genetic interaction; IMP mutant phenotype; TAS traceable author statement

Genes annotated directly (11):
- amx (almondex): involved in, IGI with Delta PMID:14595834; IMP PMID:18331889; IMP PMID:27764101; IMP PMID:31782145
- CkIIalpha (casein kinase IIalpha): involved in, IMP PMID:16930955
- Delta (delta): involved in, IMP PMID:16093323; IEA
- lncRNA:CR31781 (long non-coding RNA:CR31781): involved in, IMP PMID:19363474
- mam (mastermind): involved in, IMP PMID:10545243
- mib1 (mind bomb 1): involved in, IMP PMID:16093323
- Mmp2 (Matrix metalloproteinase 2): involved in, IMP PMID:20152186
- N (Notch): involved in, TAS PMID:12879451
- Nct (Nicastrin): involved in, IMP (part of Notch signaling pathway) PMID:11782315; IMP PMID:16145661
- Ser (Serrate): involved in, IMP PMID:16093323; IEA
- Sirt1 (Sirtuin 1): involved in, IMP PMID:27623778

GO term: lateral inhibition
Signaling between cells of equivalent developmental potential that results in these cells adopting different developmental fates. An example is the suppression by cells with a particular fate of the adoption of the same fate by surrounding cells.
Identifier: GO:0046331
Parent terms: is a cell-cell signaling involved in cell fate commitment
